Organism: Aspergillus nidulans FGSC A4
Source: Gene Ontology annotations
Aspect: molecular function
Evidence codes: IBA biological aspect of ancestor; IEA electronic annotation

Genes annotated directly (1):
- ANIA_05361 (uncharacterized protein): enables, IBA

Genes annotated directly: enables, IEA (36):
- ANIA_04880 (zinc metalloproteinase family protein)
- ANIA_03201 (protein lacD)
- ANIA_03504 (putative alpha-glucosidase)
- ANIA_02325 (alpha-1,2-mannosidase family protein)
- rglB (protein rglB)
- rglA (rhamnogalacturonate lyase B)
- ANIA_10222 (glucose-6-phosphate 1-epimerase)
- ANIA_02463 (protein lacF)
- ANIA_07313 (glycosyl hydrolase family 43 protein)
- ANIA_11143 (uncharacterized protein)
- rglC
- ANIA_11054 (glucan 1,3-alpha-glucosidase ROT2)
- ANIA_01197 (glycoside hydrolase family 92 protein)
- ANIA_11038 (uncharacterized protein)
- ANIA_05463 (uncharacterized protein)
- ANIA_06307 (legume-like lectin family protein)
- ANIA_10672 (glycoside hydrolase family 92 protein)
- ANIA_10919 (glycoside hydrolase family 43 protein)
- treA (acid trehalase treA)
- ANIA_03764 (GH92 family glycosyl hydrolase)
- ANIA_03184 (aldose epimerase family protein)
- ANIA_07302 (putative lectin family integral membrane protein)
- ANIA_00280 (putative glycosyl hydrolase)
- ANIA_03432 (uncharacterized protein)
- ANIA_07120 (glycoside hydrolase family 31 protein)
- ams1 (alpha-mannosidase)
- agdD
- ANIA_01744 (uncharacterized protein)
- ANIA_02017 (protein agdA)
- ANIA_08953 (protein agdB)
- ANIA_03402 (protein amyB)
- ANIA_07402 (protein glaB)
- gfa1 (glutamine--fructose-6-phosphate transaminase (isomerizing) GFA1)
- ANIA_03054 (uncharacterized protein)
- agdC (protein agdE)
- ANIA_03950 (protein rglD)

Further genes annotated to more specific terms (18):
- manF (protein manD)
- ANIA_04986 (uncharacterized protein)
- hxkA
- ANIA_04255 (hexokinase hxkC)
- ANIA_09524 (uncharacterized protein)
- ANIA_05061 (protein xgeB)
- ANIA_07401 (protein xlnE)
- eglD (putative endoglucanase)
- ANIA_02180 (protein xprF)
- ANIA_06037 (glucose-6-phosphate isomerase)
- ANIA_02638 (hexokinase hxkB)
- ANIA_02425 (protein phosphatase regulator GAC1)
- ANIA_01676 (uncharacterized protein)
- ANIA_07554 (oxidative DNA demethylase)
- ANIA_02851 (oxidoreductase, 2OG-Fe(II) oxygenase family)
- ANIA_10891 (sugar porter family MFS transporter)
- cbhC (protein cbhC)
- cbhB (protein cbhB)

GO term: carbohydrate binding
Binding to a carbohydrate, which includes monosaccharides, oligosaccharides and polysaccharides as well as substances derived from monosaccharides by reduction of the carbonyl group (alditols), by oxidation of one or more hydroxy groups to afford the corresponding aldehydes, ketones, or carboxylic acids, or by replacement of one or more hydroxy group(s) by a hydrogen atom. Cyclitols are generally not regarded as carbohydrates.
Identifier: GO:0030246
Synonyms: sugar binding
Parent terms: is a binding
Child terms with annotated genes: polysaccharide binding (12); monosaccharide binding (12)
